GO term: outer mitochondrial membrane organization
Species: Nakaseomyces glabratus CBS 138
Database: Gene Ontology annotations
Description: A process that is carried out at the cellular level which results in the assembly, arrangement of constituent parts, or disassembly of the mitochondrial outer membrane.
Identifier: GO:0007008
Synonyms: outer mitochondrial membrane organisation
Parent terms: is a mitochondrial membrane organization
Child terms with annotated genes: protein insertion into mitochondrial outer membrane (1); mitochondrial outer membrane translocase complex assembly (1)
Aspect: biological process
Evidence codes: IEA electronic annotation

Genes annotated directly (1):
- CAGL0L05626g: acts upstream of or within, IEA

Further genes annotated to more specific terms (1):
CAGL0M11473g
